Organism: Homo sapiens
Source: DGIdb

Targets (41):
- EPHX1 (epoxide hydrolase 1): PharmGKB
- CYP1A2 (cytochrome P450 family 1 subfamily A member 2): DTC
- NTF3 (neurotrophin 3): NCI
- SCN5A (sodium voltage-gated channel alpha subunit 5): blocker; ChEMBL, TEND, TdgClinicalTrial
- TRH (thyrotropin releasing hormone): NCI
- SCN4A (sodium voltage-gated channel alpha subunit 4): blocker; ChEMBL
- SLC2A1 (solute carrier family 2 member 1): NCI
- VEGFA (vascular endothelial growth factor A): NCI
- CYCSP5 (CYCS pseudogene 5): PharmGKB
- XK (X-linked Kx blood group antigen, Kell and VPS13A binding protein): TTD
- CYP3A5 (cytochrome P450 family 3 subfamily A member 5): NCI
- SCN2A (sodium voltage-gated channel alpha subunit 2): blocker; ChEMBL, GuideToPharmacology, PharmGKB
- SCN10A (sodium voltage-gated channel alpha subunit 10): blocker; ChEMBL
- SCN9A (sodium voltage-gated channel alpha subunit 9): blocker; ChEMBL
- HLA-B (major histocompatibility complex, class I, B): FDA
- TG (thyroglobulin): NCI
- CYP19A1 (cytochrome P450 family 19 subfamily A member 1): NCI
- CYP2C19 (cytochrome P450 family 2 subfamily C member 19): DTC, FDA
- CYP2C9 (cytochrome P450 family 2 subfamily C member 9): DTC, FDA
- CYP2A6 (cytochrome P450 family 2 subfamily A member 6): PharmGKB
- SCN8A (sodium voltage-gated channel alpha subunit 8): blocker; ChEMBL
- SCN7A (sodium voltage-gated channel alpha subunit 7): blocker; ChEMBL
- NFE2L2 (NFE2 like bZIP transcription factor 2): DTC
- UGT2B15 (UDP glucuronosyltransferase family 2 member B15): PharmGKB
- PSORS1C1 (psoriasis susceptibility 1 candidate 1): PharmGKB
- SCN3A (sodium voltage-gated channel alpha subunit 3): blocker; ChEMBL
- GGT1 (gamma-glutamyltransferase 1): NCI
- SCN11A (sodium voltage-gated channel alpha subunit 11): blocker; ChEMBL
- CFHR4 (complement factor H related 4): PharmGKB
- UGT1A6 (UDP glucuronosyltransferase family 1 member A6): PharmGKB
- CYP2D6 (cytochrome P450 family 2 subfamily D member 6 (gene/pseudogene)): DTC
- SCN1A (sodium voltage-gated channel alpha subunit 1): blocker; ChEMBL, TEND, TdgClinicalTrial
- UGT1A9 (UDP glucuronosyltransferase family 1 member A9): PharmGKB
- CYP1A1 (cytochrome P450 family 1 subfamily A member 1): PharmGKB
- NR1I2 (nuclear receptor subfamily 1 group I member 2): PharmGKB
- CYP3A4 (cytochrome P450 family 3 subfamily A member 4): DTC
- MTHFR (methylenetetrahydrofolate reductase): NCI, PharmGKB
- NAT2 (N-acetyltransferase 2): PharmGKB
- POU5F1 (POU class 5 homeobox 1): PharmGKB
- PSORS1C3 (psoriasis susceptibility 1 candidate 3): PharmGKB
- AQP4 (aquaporin 4): DTC

Compound: PHENYTOIN SODIUM
